GO term: glucosamine-6-phosphate deaminase activity
Species: Bos taurus
Database: Gene Ontology annotations
Description: Catalysis of the reaction: D-glucosamine 6-phosphate + H2O = beta-D-fructose 6-phosphate + NH4.
Identifier: GO:0004342
Parent terms: is a deaminase activity
Aspect: molecular function
Evidence codes: IBA biological aspect of ancestor; IDA direct assay; IEA electronic annotation; ISS sequence or structural similarity

Genes annotated directly (2):
- GNPDA1 (glucosamine-6-phosphate deaminase 1): enables, IDA PMID:9774701; IEA; IBA
- GNPDA2 (glucosamine-6-phosphate deaminase 2): enables, IEA; ISS; IBA
